Organism: Mus musculus
Source: Gene Ontology annotations
Aspect: biological process
Evidence codes: IBA biological aspect of ancestor; IMP mutant phenotype

Genes annotated directly (1):
- Vamp4 (vesicle-associated membrane protein 4): acts upstream of or within, IMP PMID:18227281 | involved in, IBA

Further genes annotated to more specific terms (11):
Acsl3, Aldh7a1, Atp2c1, Cln3, Cnst, Csk, Ddi2, Lypla1, Lyplal1, Pkdcc, Rack1

GO term: regulation of Golgi to plasma membrane protein transport
Any process that modulates the frequency, rate or extent of the transport of proteins from the Golgi to the plasma membrane.
Identifier: GO:0042996
Parent terms: is a regulation of protein transport; is a regulation of vesicle-mediated transport; is a regulation of protein localization to plasma membrane
Regulates: regulates Golgi to plasma membrane protein transport
Child terms with annotated genes: negative regulation of Golgi to plasma membrane protein transport (6); positive regulation of Golgi to plasma membrane protein transport (5)
